HEY2 (Homo sapiens): relations recorded in MSigDB transcription factor motif sets

HEY2 has its expression controlled by FOXJ2; LEF1; PRRX2.